Organism: Drosophila melanogaster
Source: Gene Ontology annotations
Aspect: biological process
Evidence codes: IMP mutant phenotype

Genes annotated directly (2):
- chico (chico): involved in, IMP PMID:19384053
- InR (Insulin-like receptor): involved in, IMP PMID:19384053

GO term: primary spermatocyte growth
The phase of growth and gene expression that male germ cells undergo as they enter the spermatocyte stage. The cells grow in volume and transcribe most of the gene products needed for the morphological events that follow meiosis.
Identifier: GO:0007285
Parent terms: is a developmental process involved in reproduction; is a developmental cell growth; part of spermatogenesis
